Gene set: mcf7
Species: Homo sapiens
Database: Harmonizome dataset GeneRIF Biological Term Annotations
Description: Human breast adenocarcinoma, established from the pleural effusion of a 69-year-old caucasian woman with metastatic mammary carcinoma (after radio- and hormone therapy) in 1970; cells were described of being positive for cytoplasmic estrogen receptors and having the capability to form domes. (Experimental Factor Ontology, EFO_0001203)
Set type: biological term
Association: gene-biological term associations from literature-supported statements describing functions of genes
Measurement: association by literature curation

Genes (336):
AATF, ABCB1, ABCG2, ACTN4, ADIPOQ, ADIPOR1, ADIPOR2, ADRB2, AHR, AICDA, AIF1, AKR1C3, AKT1, ALDH1A1, ANXA2, APAF1, AQP3, AR, ARHGDIA, ATF1, ATF5, ATM, ATP1B1, ATP2B1, AURKA,
B4GALT1, BARD1, BAX, BCL2, BCL2L1, BCL2L11, BECN1, BHLHE40, BHLHE41, BID, BIK, BIRC5, BMP2, BRCA1, CA9, CAMKK2, CANX, CAPN1, CASP3, CASP8, CASP9, CAT, CAV1, CBL, CCL5,
CCN1, CCN2, CCN5, CCNA1, CCND1, CCNE1, CD44, CD59, CDH1, CDK10, CDK2, CDKN1A, CDKN1B, CDKN2A, CFLAR, CHEK1, CHEK2, CHRNA9, CLDN1, CLDN6, COL4A1, COMT, CPD, CREB1, CSN3,
CTCF, CTNNB1, CXCL10, CXCL12, CXCR4, CYCS, CYP19A1, CYP1A1, DDX3X, DFFA, DIRAS3, DNMT1, DNMT3B, E2F1, EBAG9, EEF1A2, EGFR, EGR1, EMP1, EP300, ERBB2, ERBB3, ERBB4, ESR1, ESR2,
ESRRA, ETS1, EZR, F11R, FADD, FAS, FEN1, FGF2, FHL2, FOXA1, FOXM1, FOXO3, GALNT14, GAPDH, GATA3, GH1, GNL3, GSK3B, GSTM1, GSTM2, GSTP1, H2AX, HAX1, HEPACAM, HEXIM1,
HGF, HIF1A, HLA-G, HMGA1, HMOX1, HSD17B1, HSPB1, HTR2A, ID1, ID3, IFNB1, IGF1, IGF1R, IGF2, IGFBP2, IGFBP3, IGFBP7, IL1B, IL2RA, IL6, INS, INSR, JUN, KCNH1, KRAS,
LAMA3, LAMP3, LEP, LEPR, LONP1, MAP2K5, MAPK1, MAPK11, MAPK14, MAPK3, MAPK8, MFN2, MIR145, MIR155, MIR197, MIR206, MIR21, MIR27A, MIR3134, MIR375, MIR451A, MIR888, MIR93, MMP2, MMP7,
MMP9, MRC2, MRTFA, MSLN, MTHFD1L, MTOR, MUC1, MYB, MYC, MYH9, MYL9, NCOA1, NCOA2, NCOA3, NCOA4, NECTIN4, NFATC1, NFKB1, NLK, NMI, NOA1, NOS2, NOS3, NQO1, NR5A2,
NRG1, OSM, P2RY2, PAPSS1, PAWR, PDCD4, PDIA2, PDLIM2, PDZD2, PEBP1, PEPD, PFN1, PGR, PIK3C3, PIK3CA, PIK3R1, PIN1, PKD1, PLAC1, PLAUR, PLD1, PLD2, PLK1, PML, PNKD,
PODXL, POU5F1, PPP1R13B, PPP1R13L, PRDX1, PRDX4, PRDX6, PRKCA, PRKCD, PRKCE, PRKCH, PRKD1, PRNP, PTEN, PTGS2, PTH1R, PTK2, PTP4A3, PTPN1, PTPN2, PTPN6, PTTG1, PXN, RAC1, RAF1,
RARS1, RBBP4, RBBP7, RBL2, RBM14, RBM5, REST, RET, RFX1, RPL19, RPS6KB1, RRAS, RRM2B, RTKN, RYR1, SAV1, SDC4, SEMA3A, SEMA3F, SHBG, SIM2, SIRT6, SKP2, SLC25A5, SLC39A4,
SLC39A7, SLC4A7, SLC5A1, SLC5A5, SLC9A1, SMAD3, SMAD4, SMPD2, SMPD3, SMYD3, SNAI1, SNAI2, SOCS7, SOD2, SOX18, SP1, SPHK1, SPHK2, SRA1, SRC, SRSF1, SSTR2, ST18, STAT1, STAT3,
STAT5B, STK11, SULT1E1, TCF7L2, TFAP2C, TFAP4, TFF1, TGFB1, TNF, TNFRSF10A, TNFRSF10B, TNFRSF10D, TNFRSF12A, TNFSF10, TNFSF11, TP53, TP53INP1, TP73, TRIM28, TXN, UGT2B15, VEGFA, VEGFC, VIM, VIPR1,
VTRNA2-1, WNT1, WNT3, WNT3A, WNT9A, WT1, WWP1, YPEL3, ZBTB10, ZEB1, ZNF703
